autosomal dominant vitreoretinochoroidopathy
Rattus norvegicus, Rat Genome Database disease ontology annotations

A hereditary retinal dystrophy characterized by abnormal chorioretinal hypopigmentation and hyperpigmentation typically lying between the vortex veins and the ora serrata for 360 degrees and other ocular developmental anomalies that has material basis in heterozygous mutation in the BEST1 gene on chromosome 11q12.3.

Identifier: DOID:0111569
Synonyms: ADVIRC; Vitreoretinochoroidopathy; Vitreoretinochoroidopathy, Autosomal Dominant, With Nanophthalmos; Vitreoretinochoroidopathy dominant; vitreoretinochoroidopathy with microcornea, glaucoma, and cataract; VRCP
Parent terms: is a autosomal dominant disease; is a choroid disease; is a hereditary retinal dystrophy
Evidence codes: ISO sequence orthology

Genes annotated directly (1):
- Best1 (bestrophin 1): ISO from CTD; ISO from OMIM; ISO from ClinVar PMID:10737974
